# ABarapapaaa

Organism: Caenorhabditis elegans
Source: Alliance of Genome Resources curated wild-type expression

embryonic cell

Genes expressed here (2):
- egl-18 (Putative transcription factor egl-18): (Nematoda Life Stage, in situ reporter) PMID:11532911
- elt-6 (Transcription factor elt-6): (Nematoda Life Stage, in situ reporter) PMID:11532911

Identifier: WBbt:0006219
Parent terms: is a apoptotic cell; is a embryonic cell
